Organism: Homo sapiens
Source: Harmonizome dataset DisGeNET Gene-Disease Associations
Set type: disease
Association: gene-disease associations curated from genetic association studies
Measurement: genetic association by data aggregation from genome-wide association and other genetic association studies

Genes (91):
- ABCA1 (ATP binding cassette subfamily A member 1)
- ABCC2 (ATP binding cassette subfamily C member 2)
- ABCC3 (ATP binding cassette subfamily C member 3)
- ACACA (acetyl-CoA carboxylase alpha)
- ACACB (acetyl-CoA carboxylase beta)
- ADIPOQ (adiponectin, C1Q and collagen domain containing)
- ADK (adenosine kinase)
- AFP (alpha fetoprotein)
- ALDH2 (aldehyde dehydrogenase 2 family member)
- APOB (apolipoprotein B)
- APOE (apolipoprotein E)
- APRT (adenine phosphoribosyltransferase)
- ATF6 (activating transcription factor 6)
- CAT (catalase)
- CCR5 (C-C motif chemokine receptor 5)
- CNBP (CCHC-type zinc finger nucleic acid binding protein)
- CNR1 (cannabinoid receptor 1)
- CPS1 (carbamoyl-phosphate synthase 1)
- CRP (C-reactive protein)
- CTSB (cathepsin B)
- CYP1A2 (cytochrome P450 family 1 subfamily A member 2)
- CYP2E1 (cytochrome P450 family 2 subfamily E member 1)
- DDIT3 (DNA damage inducible transcript 3)
- DGAT2 (diacylglycerol O-acyltransferase 2)
- ESRRG (estrogen related receptor gamma)
- FGF21 (fibroblast growth factor 21)
- FIS1 (fission, mitochondrial 1)
- G6PC1 (glucose-6-phosphatase catalytic subunit 1)
- GCK (glucokinase)
- HAMP (hepcidin antimicrobial peptide)
- HFE (homeostatic iron regulator)
- HIF1A (hypoxia inducible factor 1 subunit alpha)
- HLA-A (major histocompatibility complex, class I, A)
- HLA-B (major histocompatibility complex, class I, B)
- HSPA5 (heat shock protein family A (Hsp70) member 5)
- IKBKG (inhibitor of nuclear factor kappa B kinase regulatory subunit gamma)
- IL10 (interleukin 10)
- IL13RA2 (interleukin 13 receptor subunit alpha 2)
- IL18 (interleukin 18)
- IL1B (interleukin 1 beta)
- IL1RN (interleukin 1 receptor antagonist)
- IL6 (interleukin 6)
- INSIG1 (insulin induced gene 1)
- INSR (insulin receptor)
- LDLR (low density lipoprotein receptor)
- LEP (leptin)
- LGALS3 (galectin 3)
- LPIN1 (lipin 1)
- LRP6 (LDL receptor related protein 6)
- MC4R (melanocortin 4 receptor)
- MFAP1 (microfibril associated protein 1)
- MFN2 (mitofusin 2)
- MTTP (microsomal triglyceride transfer protein)
- NAMPT (nicotinamide phosphoribosyltransferase)
- NFKB1 (nuclear factor kappa B subunit 1)
- NPC1L1 (NPC1 like intracellular cholesterol transporter 1)
- NQO1 (NAD(P)H quinone dehydrogenase 1)
- NR0B2 (nuclear receptor subfamily 0 group B member 2)
- OPA1 (OPA1 mitochondrial dynamin like GTPase)
- OTC (ornithine transcarbamylase)
- P4HTM (prolyl 4-hydroxylase, transmembrane)
- PEMT (phosphatidylethanolamine N-methyltransferase)
- PLAU (plasminogen activator, urokinase)
- PPARA (peroxisome proliferator activated receptor alpha)
- PPARG (peroxisome proliferator activated receptor gamma)
- PPARGC1A (PPARG coactivator 1 alpha)
- PTEN (phosphatase and tensin homolog)
- PTGS2 (prostaglandin-endoperoxide synthase 2)
- RELA (RELA proto-oncogene, NF-kB subunit)
- ROS1 (ROS proto-oncogene 1, receptor tyrosine kinase)
- S100A8 (S100 calcium binding protein A8)
- SCD (stearoyl-CoA desaturase)
- SERPINB3 (serpin family B member 3)
- SERPINB4 (serpin family B member 4)
- SERPINE1 (serpin family E member 1)
- SERPINF1 (serpin family F member 1)
- SIRT1 (sirtuin 1)
- SLC17A5 (solute carrier family 17 member 5)
- SLC27A4 (solute carrier family 27 member 4)
- SOD1 (superoxide dismutase 1)
- SOD2 (superoxide dismutase 2)
- SPP1 (secreted phosphoprotein 1)
- SREBF1 (sterol regulatory element binding transcription factor 1)
- STAT4 (signal transducer and activator of transcription 4)
- STK11 (serine/threonine kinase 11)
- SUOX (sulfite oxidase)
- TGFB1 (transforming growth factor beta 1)
- TLR4 (toll like receptor 4)
- TNF (tumor necrosis factor)
- TXN (thioredoxin)
- UCP2 (uncoupling protein 2)

Gene list: Fatty Liver, Alcoholic
Link: https://www.disgenet.org/browser/0/1/0/C0015696
